MP_ABNORMAL_SEXUAL_INTERACTION
Mus musculus, MSigDB 2026.2.Mm, Mammalian Phenotype Ontology

altered initiation, failure of initiation or incomplete mating behavior

Exact source: MP:0002566

Members (91):
Cplx1 Six6 Trp73 Ebf2 Hexb Cyp17a1 Sptbn4 Vegfa Lgi4 Csf1 Pmp22 Ggt1 Trpc2 Safb Ube2q1 Adcyap1 Vmn2r116 Mapt Nkx3-1 Wfs1 Strbp Chrm2 Il5 Olfm1 Dcaf8
Egr1 Jund Esr1 Fuom Arid5b Sp4 Aff4 Lama2 Arhgap10 Lin28a Iftap Pgr Lmtk3 Grid2 Nos1 Afp Hnf1a Iqsec2 Shank3 Dmrta1 Slc12a2 Hmga2 Gusb Pbx4 Crtc1
Dll3 Irs2 Sox1 Tkt Lepr Npepps Vmn2r115 Shank2 Tle5 Cacna2d2 Ddo Ccdc28b Reln Braf Dlx5 Tph2 Kirrel3 Kcnn2 Semg1 Lhcgr Rorb Pate4 Fos Gria1 Grm1
Esr2 Csf1r Tgm4 Oprm1 Prlr Etv5 Grin1 Grm7 Kiss1r Cyp19a1 Foxb1 Adamtsl2 Rora Maoa Nhlh2 Kcna1
